D-xylose 1-dehydrogenase (NADP+) activity
Aspergillus nidulans FGSC A4, Gene Ontology annotations

Catalysis of the reaction: D-xylose + NADP+ = D-xylono-1,5-lactone + H+ + NADPH.

Identifier: GO:0047837
Parent terms: is a oxidoreductase activity, acting on the CH-OH group of donors, NAD or NADP as acceptor
Aspect: molecular function
Evidence codes: IBA biological aspect of ancestor; IEA electronic annotation

Genes annotated directly (4):
- ANIA_03524 (Gfo/Idh/MocA family protein): enables, IEA
- ANIA_00036 (Gfo/Idh/MocA family protein): enables, IBA; IEA
- ANIA_08642 (Gfo/Idh/MocA family protein): enables, IEA
- ANIA_05123 (Gfo/Idh/MocA family protein): enables, IBA; IEA
